Organism: Homo sapiens
Source: GenCC gene-disease validity submissions

Genes (1):
- L1CAM (L1 cell adhesion molecule): supportive (x-linked, Orphanet) PMID:20301657

Disease: X-linked complicated spastic paraplegia type 1
Identifier: MONDO:0017630
